galactosylceramidase activity (GO:0004336)
Homo sapiens, miEAA, GO Annotations indirect mature

microRNAs (16):
- hsa-miR-671-5p
- hsa-miR-6873-3p
- hsa-miR-548c-3p
- hsa-miR-6833-3p
- hsa-miR-140-5p
- hsa-miR-3127-3p
- hsa-miR-6832-3p
- hsa-miR-3606-3p
- hsa-miR-6809-3p
- hsa-miR-6845-3p
- hsa-miR-4768-5p
- hsa-miR-513c-3p
- hsa-miR-513a-3p
- hsa-miR-6756-3p
- hsa-miR-155-5p
- hsa-let-7f-5p
